# excretory canal

Organism: Caenorhabditis elegans
Source: Alliance of Genome Resources curated wild-type expression

Four processes  (canals) of the excretory canal cell each contain a central collecting lumen which feeds to a central lumenal canal in the cell body;  the central canal forms a specialized membrane to release fluids into the excretory duct.  These five canals form a continuous H-shaped channel which extends almost the full length of the body, generally in contact with the lateral hypodermis and the pseudocoelom.

Genes expressed here (98):
- ifb-1 (Intermediate filament protein ifb-1): (Nematoda Life Stage, in situ reporter) PMID:25742641; (3-fold embryo Ce, in situ reporter) PMID:31239283; 3 more
- egl-26 (Egg-laying defective protein 26): (Nematoda Life Stage, in situ reporter) PMID:11784109
- Y18D10A.23 (Amino acid transporter transmembrane domain-containing protein): (Nematoda Life Stage, in situ reporter) PMID:11997343
- sec-10 (Exocyst complex component 5): (Nematoda Life Stage, in situ reporter) PMID:25102190
- lam-3 (Laminin subunit alpha lam-3): (Nematoda Life Stage, immunohistochemistry) PMID:12783803
- exc-9 (Cysteine-rich protein 1): (Nematoda Life Stage, expression assay) PMID:32860501; (Nematoda Life Stage, in situ reporter) PMID:18384766
- par-6 (Partitioning defective protein 6): (Nematoda Life Stage, immunohistochemistry) PMID:25102190
- pacs-1 (Phosphofurin acidic cluster sorting protein 2): (Nematoda Life Stage, in situ reporter) PMID:16049479
- mir-58.1 (pre-microRNA mir-58.1): (all stages Ce, in situ reporter) PMID:20226079
- nrfl-1 (Na(+)/H(+) exchange regulatory cofactor-like protein nrfl-1): (Nematoda Life Stage, immunohistochemistry) PMID:22916205
- wts-1 (Serine/threonine-protein kinase WARTS homolog): (Nematoda Life Stage, in situ reporter) PMID:19605499
- lim-9 (LIM domain protein;LIM zinc-binding domain-containing protein;Protein espinas): (Nematoda Life Stage, in situ reporter) PMID:17761533
- mir-241 (ncRNA): (Nematoda Life Stage, in situ reporter) PMID:16139229
- hgrs-1 (Hepatocyte growth factor-regulated tyrosine kinase substrate): (Nematoda Life Stage, immunohistochemistry) PMID:15998324
- dgk-1 (Diacylglycerol kinase): (Nematoda Life Stage, in situ reporter) PMID:10677040
- cft-1 (Cystic Fibrosis Transmembrane conductance regulator homolog): (Nematoda Life Stage, in situ reporter) PMID:17194779
- ifa-4 (Intermediate filament protein ifa-4): (Nematoda Life Stage, expression assay) PMID:29945901
- aak-2 (5'-AMP-activated protein kinase catalytic subunit alpha-2): (Nematoda Life Stage, in situ reporter) PMID:18408008; (Nematoda Life Stage, in situ reporter) PMID:23213370
- djr-1.2 (Glutathione-independent glyoxalase DJR-1.2): (Nematoda Life Stage, in situ reporter) PMID:22523093
- gsr-1 (Glutathione reductase, mitochondrial): (Nematoda Life Stage, in situ reporter) PMID:27117030
- C14A4.12 (Phosphatidylinositol-glycan biosynthesis class W protein): (Nematoda Life Stage, in situ reporter) PMID:11997343
- fahd-1 (Oxaloacetate tautomerase fahd-1, mitochondrial): (Nematoda Life Stage, expression assay) PMID:26266933
- sec-5 (Exocyst complex component 2): (Nematoda Life Stage, in situ reporter) PMID:25102190
- lim-8 (PDZ domain-containing protein): (Nematoda Life Stage, in situ reporter) PMID:17761533
- unc-80 (Protein unc-80): (Nematoda Life Stage, in situ reporter) PMID:17825559
- far-7 (Fatty Acid/Retinol binding protein): (Nematoda Life Stage, in situ reporter) PMID:19828452
- exc-4 (Chloride intracellular channel exc-4): (Nematoda Life Stage, in situ reporter) PMID:16737711
- rdy-2 (MARVEL domain-containing protein): (Nematoda Life Stage, in situ reporter) PMID:17179093
- mca-1 (Plasma membrane calcium-transporting ATPase mca-1): (Nematoda Life Stage, in situ reporter) PMID:17343680
- akt-2 (Serine/threonine-protein kinase akt-2): (Nematoda Life Stage, in situ reporter) PMID:9716402
- nra-2 (Nicalin): (Nematoda Life Stage, in situ reporter) PMID:19609303
- ZK795.3 (Brix domain-containing protein ZK795.3): (Nematoda Life Stage, in situ reporter) PMID:15877817
- exc-7 (RRM domain-containing protein): (L1 larva Ce, expression assay) PMID:32550450; (newly molted young adult hermaphrodite Ce, expression assay) PMID:32550450; 1 more
- sid-3 (Tyrosine-protein kinase sid-3): (Nematoda Life Stage, in situ reporter) PMID:22912399
- sec-15 (Exocyst complex component 6): (Nematoda Life Stage, in situ reporter) PMID:25102190
- ral-1 (small monomeric GTPase): (Nematoda Life Stage, in situ reporter) PMID:21238927; (Nematoda Life Stage, in situ reporter) PMID:25102190
- spon-1 (Spondin-1): (Nematoda Life Stage, immunohistochemistry) PMID:18614580
- snf-3 (Sodium- and chloride-dependent betaine transporter): (Nematoda Life Stage, in situ reporter) PMID:24212673
- gtl-2 (LSDAT_euk domain-containing protein): (Nematoda Life Stage, in situ reporter) PMID:18495023
- sma-1 (Spectrin beta chain): (Nematoda Life Stage, in situ reporter) PMID:21868609
- crb-3 (Syndecan): (larva Ce, in situ reporter) PMID:25661870
- unc-2 (Voltage-dependent calcium channel type A subunit alpha-1): (Nematoda Life Stage, in situ reporter) PMID:25053410
- strd-1 (STE20-related kinase adapter protein strd-1): (Nematoda Life Stage, in situ reporter) PMID:20023164
- rfip-1 (FIP-RBD domain-containing protein): (Nematoda Life Stage, in situ reporter) PMID:26539892
- daf-6 (SSD domain-containing protein): (Nematoda Life Stage, in situ reporter) PMID:15935778; (Nematoda Life Stage, in situ reporter) PMID:19339602
- dex-1 (Dendrite extension defective protein 1): (embryo Ce, in situ reporter) PMID:30409789; (larva Ce, in situ reporter) PMID:30409789
- ceh-6 (Homeobox protein ceh-6): (Nematoda Life Stage, immunohistochemistry) PMID:11171402
- plr-1 (putative E3 ubiquitin-protein ligase plr-1): (Nematoda Life Stage, in situ reporter) PMID:24401370
- lin-3 (EGF-like domain-containing protein;Protein lin-3): (Nematoda Life Stage, in situ reporter) PMID:21771815
- ncr-1 (NPC intracellular cholesterol transporter 1 homolog 1): (Nematoda Life Stage, in situ reporter) PMID:15509773
- nab-1 (Neurabin-1): (Nematoda Life Stage, in situ reporter) PMID:17151015
- sphk-1 (Sphingosine kinase 1): (Nematoda Life Stage, in situ reporter) PMID:23223309
- ife-2 (Eukaryotic translation initiation factor 4E-2): (Nematoda Life Stage, in situ reporter) PMID:17277769
- slc-9B.1 (Cation/H+ exchanger transmembrane domain-containing protein): (Nematoda Life Stage, in situ reporter) PMID:11997343
- mir-34 (ncRNA): (Nematoda Life Stage, in situ reporter) PMID:27905558
- crml-1 (CARMIL pleckstrin homology domain-containing protein): (Nematoda Life Stage, in situ reporter) PMID:19244282; (Nematoda Life Stage, in situ reporter) PMID:21611156
- R12C12.6 (TMEM9 protein;Transmembrane protein 9): (Nematoda Life Stage, in situ reporter) PMID:11997343
- vha-19 (V-type proton ATPase subunit S1): (Nematoda Life Stage, in situ reporter) PMID:22768351
- snap-29 (Soluble NSF attachment protein 29): (Nematoda Life Stage, in situ reporter) PMID:21545795
- svh-2 (Tyrosine-protein kinase receptor svh-2): (Nematoda Life Stage, in situ reporter) PMID:22388962
- rsd-3 (ENTH domain-containing protein): (Nematoda Life Stage, in situ reporter) PMID:27306325
- sek-1 (Dual specificity mitogen-activated protein kinase kinase sek-1): (Nematoda Life Stage, in situ reporter) PMID:11751572
- lnkn-1 (Protein linkin): (L3 larva Ce, in situ reporter) PMID:25437307; (L4 larva Ce, in situ reporter) PMID:25437307; 2 more
- phb-1 (Mitochondrial prohibitin complex protein 1): (Nematoda Life Stage, in situ reporter) PMID:19812672
- unc-23 (BAG domain-containing protein): (Nematoda Life Stage, in situ reporter) PMID:25053410
- vha-5 (V-type proton ATPase 116 kDa subunit a 2): (Nematoda Life Stage, RNA in situ) PMID:11110798; (Nematoda Life Stage, in situ reporter) PMID:17179093
- glt-7 (Amino acid transporter): (Nematoda Life Stage, in situ reporter) PMID:17681948
- pgp-3 (Multidrug resistance protein pgp-3): (Nematoda Life Stage, in situ reporter) PMID:17194779
- tat-2 (Phospholipid-transporting ATPase): (Nematoda Life Stage, in situ reporter) PMID:22438816
- hmit-1.2 (Proton myo-inositol cotransporter hmit-1.2): (Nematoda Life Stage, in situ reporter) PMID:21679696
- mdt-28 (Coiled-coil domain-containing protein mdt-28): (Nematoda Life Stage, in situ reporter) PMID:28603670
- phb-2 (Mitochondrial prohibitin complex protein 2): (Nematoda Life Stage, in situ reporter) PMID:19812672
- ifc-2 (IF rod domain-containing protein;Intermediate Filament, C;Intermediate filament protein ifc-2): (Nematoda Life Stage, expression assay) PMID:32081918; (Nematoda Life Stage, expression assay) PMID:29945901; 2 more
- gcy-20 (Receptor-type guanylate cyclase gcy-20): (Nematoda Life Stage, in situ reporter) PMID:16547101
- fln-2 (Calponin-homology (CH) domain-containing protein;Filamin-A;ZM domain-containing protein): (Nematoda Life Stage, in situ reporter) PMID:35575797
- aqp-8 (Aquaporin-9): (Nematoda Life Stage, in situ reporter) PMID:23334498; (Nematoda Life Stage, in situ reporter) PMID:28649202
- sulp-5 (STAS domain-containing protein): (Nematoda Life Stage, in situ reporter) PMID:15814591
- drr-2 (RRM domain-containing protein): (Nematoda Life Stage, in situ reporter) PMID:20456299
- par-3 (PDZ domain-containing protein;Partitioning defective protein 3): (Nematoda Life Stage, in situ reporter) PMID:25102190
- nhr-67 (Nuclear hormone receptor family member nhr-67): (Nematoda Life Stage, in situ reporter) PMID:19641012
- act-5 (Actin): (Nematoda Life Stage, in situ reporter) PMID:15872090
- unc-73 (CRAL-TRIO domain-containing protein;DH domain-containing protein;Rho guanine nucleotide exchange factor 26;Triple functional domain protein): (Nematoda Life Stage, in situ reporter) PMID:16140983
- erm-1 (Moesin/ezrin/radixin homolog 1): (larva Ce, in situ reporter) PMID:32586975
- sec-8 (Exocyst complex component 4): (Nematoda Life Stage, in situ reporter) PMID:25102190
- paqr-1 (Adiponectin receptor protein 1;Progestin and adipoQ receptor-like protein 1): (Nematoda Life Stage, in situ reporter) PMID:21712952
- unc-53 (Adapter protein unc-53;Calponin-homology (CH) domain-containing protein): (Nematoda Life Stage, immunohistochemistry) PMID:19168673
- ric-19 (Resistance to inhibitors of cholinesterase protein 19): (Nematoda Life Stage, in situ reporter) PMID:11029035
- exc-1 (IRG-type G domain-containing protein): (Nematoda Life Stage, in situ reporter) PMID:27334269; (Nematoda Life Stage, expression assay) PMID:32860501
- smp-1 (Sema domain-containing protein;Semaphorin-1A): (Nematoda Life Stage, in situ reporter) PMID:11959817
- cgt-1 (Ceramide glucosyltransferase 1): (Nematoda Life Stage, in situ reporter) PMID:19240113; (Nematoda Life Stage, in situ reporter) PMID:21325339
- sca-1 (Calcium-transporting ATPase): (Nematoda Life Stage, in situ reporter) PMID:11559701
- hsp-16.21 (SHSP domain-containing protein): (Nematoda Life Stage, in situ reporter) PMID:12606046
- akt-1 (Serine/threonine-protein kinase akt-1): (Nematoda Life Stage, in situ reporter) PMID:9716402
- klo-1 (Glycoside hydrolase family 1 protein): (Nematoda Life Stage, in situ reporter) PMID:21177529
- pgp-4 (P-GlycoProtein related): (Nematoda Life Stage, in situ reporter) PMID:17194779
- unc-5 (Netrin receptor unc-5): (Nematoda Life Stage, in situ reporter) PMID:12435363
- lea-1 (Plant Late Embryo Abundant (LEA) related): (Nematoda Life Stage, expression assay) PMID:34903234
- ccm-3 (Programmed cell death protein 10 homolog): (Nematoda Life Stage, in situ reporter) PMID:25743393

Identifier: WBbt:0005775
Parent terms: is a extracellular component; part of excretory cell
